# TMEM120A

Organism: Homo sapiens
Source: miEAA, NPInter mature

microRNAs (10):
- hsa-miR-103a-2-5p
- hsa-miR-10a-3p
- hsa-miR-10b-3p
- hsa-miR-184
- hsa-miR-185-3p
- hsa-miR-219a-5p
- hsa-miR-338-3p
- hsa-miR-339-5p
- hsa-miR-4306
- hsa-miR-4644
